immune effector process
Danio rerio, Gene Ontology annotations

Any process of the immune system that executes a component of an immune response. An effector immune process takes place after its activation.

Identifier: GO:0002252
Parent terms: is a immune system process
Child terms with annotated genes: cell activation involved in immune response (23); granuloma formation (1); leukocyte mediated immunity (20); leukocyte migration involved in immune response (2); respiratory burst involved in defense response (2); complement activation (14); leukocyte degranulation (1)
Aspect: biological process
Evidence codes: IEA electronic annotation

Genes annotated directly (1):
- tyrobp (transmembrane immune signaling adaptor TYROBP): involved in, IEA

Further genes annotated to more specific terms (54):
- cfb (complement factor B)
- gbp4 (guanylate binding protein 4)
- ntrk1 (neurotrophic tyrosine kinase, receptor, type 1)
- si:ch1073-280e3.1 (si:ch1073-280e3.1)
- il2rgb (interleukin 2 receptor subunit gamma b)
- il2rb (interleukin 2 receptor subunit beta)
- prf1.5 (perforin 1.5)
- cd83 (CD83 molecule)
- fpr1 (formyl peptide receptor 1)
- cd86 (CD86 molecule)
- clnk (cytokine-dependent hematopoietic cell linker)
- jagn1b (jagunal vesicle mediated transporter 1b)
- myd88 (MYD88 innate immune signal transduction adaptor)
- gpr183b (G protein-coupled receptor 183b)
- c6.1 (complement component 6, duplicate 1)
- prf1.7 (perforin 1.7)
- prf1.9 (perforin 1.9)
- si:ch211-180a12.2 (si:ch211-180a12.2)
- c7a (complement C7a)
- cftr (CF transmembrane conductance regulator)
- rnf168 (ring finger protein 168)
- ptenb (phosphatase and tensin homolog B)
- ptena (phosphatase and tensin homolog A)
- c1qc (complement C1q C chain)
- cracr2aa (calcium release activated channel regulator 2Aa)
- c7b (complement C7b)
- prf1.8 (perforin 1.8)
- colec11 (collectin subfamily member 11)
- cracr2ab (calcium release activated channel regulator 2Ab)
- c6.2 (complement C6, tandem duplicate 2)
- spi1b (Spi-1 proto-oncogene b)
- jagn1a (jagunal vesicle mediated transporter 1a)
- masp2 (MBL associated serine protease 2)
- ifnphi3 (interferon phi 3)
- cxcr3.2 (C-X-C motif chemokine receptor 3, tandem duplicate 2)
- nsmaf (neutral sphingomyelinase (N-SMase) activation associated factor)
- c4 (complement component 4)
- c8b (complement C8 beta chain)
- npc1 (Niemann-Pick disease, type C1)
- rnf8 (ring finger protein 8, E3 ubiquitin protein ligase)
- prf1.1 (perforin 1.1)
- cybc1 (cytochrome b-245 chaperone 1)
- cd209 (CD209 molecule)
- sbno2b (strawberry notch homolog 2b)
- syk (spleen tyrosine kinase)
- batf (basic leucine zipper ATF-like transcription factor)
- c9 (complement C9)
- stat6 (signal transducer and activator of transcription 6, interleukin-4 induced)
- sbno2a (strawberry notch homolog 2a)
- masp1 (MBL associated serine protease 1)
- prf1.3 (perforin 1.3)
- gpr183a (G protein-coupled receptor 183a)
- plxna1a (plexin A1a)
- sanbr (SANT and BTB domain regulator of CSR)
